Gene set: HP_DEVIATION_OF_THE_4TH_TOE
Species: Homo sapiens
Database: MSigDB 2026.2.Hs, Human Phenotype Ontology
Description: Deviation of the 4th toe
Exact source: HP:0010338

Members (7):
COG8, FRA10AC1, HEPHL1, HOXA13, NOG, RAB3GAP2, ZRSR2
